Organism: Drosophila melanogaster
Source: Gene Ontology annotations
Aspect: biological process
Evidence codes: IMP mutant phenotype

Genes annotated directly (1):
- EcR (Ecdysone receptor): involved in, IMP PMID:10851134

Further genes annotated to more specific terms (3):
Neto, amon, CDase

GO term: hatching
The emergence of an immature organism from a protective structure.
Identifier: GO:0035188
Parent terms: is a organism emergence from protective structure; part of multicellular organism development
Child terms with annotated genes: hatching behavior (3)
